Organism: Homo sapiens
Source: TFLink, small-scale evidence

Targets (3):
- HOXA5 (homeobox A5): inferred by curator [IntAct_via_DoRothEA]; PMID 24234451, 20581860
- HOXA7 (homeobox A7): inferred by curator [IntAct_via_DoRothEA]; PMID 24234451, 20581860
- HOXA9 (homeobox A9): inferred by curator [IntAct_via_DoRothEA, TRRUST]; PMID 23994619, 24234451, 22713874, 20581860, 29087512

Transcription factor: KAT6A (lysine acetyltransferase 6A)
